D-amino acid catabolic process (GO:0019478)
Homo sapiens, miEAA, GO Annotations indirect mature

microRNAs (5):
hsa-miR-5701, hsa-miR-4764-3p, hsa-miR-1250-3p, hsa-miR-153-5p, hsa-miR-6750-3p
